# GOBP_CELLULAR_RESPONSE_TO_ALCOHOL

Organism: Mus musculus
Source: MSigDB 2026.2.Mm, GO biological process

cellular response to alcohol

Members (142):
Abca1, Acaca, Adam15, Adcy1, Adcy2, Adcy3, Adcy5, Adcy6, Adcy7, Adcy8, Ahr, Akap8, Akr1c18, Akt1, Ankrd13c, Arpc2, Blm, Brca1, Btg2, Ccl19, Ccl21a, Ccl21b, Ccl7, Ccr7, Cdh1,
Cdk4, Ces1a, Ces1e, Ces1f, Cftr, Creb1, Ctnna1, Ctnnb1, Cyba, Cybb, Cyp7a1, Dag1, Dnmt3a, Drd2, Efna5, Epha5, Fancb, Fbp1, Fdx1, Fdx2, Fos, Foxo3, Glra1, Glra2, Glra3,
Gnai1, Gnas, Golph3, Gpld1, Gpr155, Grip1, Hcn2, Hdac8, Hnf1a, Hoxa1, Inhba, Inhbb, Ireb2, Itpr2, Jup, Kcnmb1, Klf9, Lancl2, Larp1, Lrp6, Map4k1, Mdm2, Mir10a, Mir10b, Mir145a,
Mir152, Mir154, Mir200a, Mir296, Mir29c, Mir30a, Mir30e, Mir339, Mir342, Mir362, Mir466, Mir466b-1, Mir466b-2, Mir466b-3, Mir466b-8, Mir466c-1, Mir466e, Mir466p, Mir496a, Mir9-1, Mir9-2, Mir9-3, Mlc1, Ncam1, Nedd8,
Nfe2l1, Npas4, Nr3c2, Oprl1, Osbpl7, P2ry4, P2ry6, Pck1, Pld2, Pnoc, Prkaa1, Prkaa2, Prkce, Prkd1, Ptch1, Pten, Ptgdr, Ptger2, Ptger3, Ptger4, Ptgfr, Rad51, Rap1a, Rap1b, Recql5,
Rplp0, Rps6, Scnn1a, Scnn1b, Scnn1g, Sfrp1, Sgk1, Slc23a2, Slc5a5, Smo, Sod2, Sphk2, Spi1, Spidr, Tnfsf4, Trp53inp1, Ucp1

Exact source: GO:0097306
